Organism: Sus scrofa
Source: Gene Ontology annotations
Aspect: biological process
Evidence codes: IBA biological aspect of ancestor; IEA electronic annotation

Genes annotated directly (4):
- RPUSD4 (RNA pseudouridine synthase D4): involved in, IEA
- NSUN4 (NOP2/Sun RNA methyltransferase 4): involved in, IBA; IEA
- PTCD1 (pentatricopeptide repeat domain 1): involved in, IBA; IEA
- FASTKD2 (FAST kinase domains 2): involved in, IEA

Further genes annotated to more specific terms (9):
CDK5RAP1 TRMT5 MTO1 GTPBP3 TRUB2 TRMU HSD17B10 TRMT10C TRIT1

GO term: mitochondrial RNA modification
Any RNA modification that takes place in mitochondrion.
Identifier: GO:1900864
Parent terms: is a mitochondrial RNA metabolic process; is a RNA modification
Child terms with annotated genes: mitochondrial tRNA modification (10)
